Peramivir
Homo sapiens, DSigDB

Evidence: text mining of abstracts

Genes named with it (1):
- ERBB2 (erb-b2 receptor tyrosine kinase 2): PMID 21139278, 23422872, 22024821, 22491506, 22099093, 21252934
